# regulation of lipid biosynthetic process

Organism: Homo sapiens
Source: Harmonizome dataset GO Biological Process Annotations 2025
Set type: biological process
Association: gene-biological process associations from curated gene annotations
Measurement: association by literature curation

Any process that modulates the frequency, rate or extent of the chemical reactions and pathways resulting in the formation of lipids. (Gene Ontology, GO_0046890)

Genes (29):
- AKT1 (AKT serine/threonine kinase 1)
- APOE (apolipoprotein E)
- ASAH1 (N-acylsphingosine amidohydrolase 1)
- ASXL3 (ASXL transcriptional regulator 3)
- AVIL (advillin)
- C3 (complement C3)
- CD163L1 (CD163 molecule like 1)
- CEACAM1 (CEA cell adhesion molecule 1)
- CREB1 (cAMP responsive element binding protein 1)
- CREBL2 (cAMP responsive element binding protein like 2)
- EIF6 (eukaryotic translation initiation factor 6)
- GPER1 (G protein-coupled estrogen receptor 1)
- HSD17B13 (hydroxysteroid 17-beta dehydrogenase 13)
- INS (insulin)
- MID1IP1 (MID1 interacting protein 1)
- MLST8 (MTOR associated protein MLST8)
- MLXIPL (MLX interacting protein like)
- MTOR (mechanistic target of rapamycin kinase)
- NR1H3 (nuclear receptor subfamily 1 group H member 3)
- NR5A1 (nuclear receptor subfamily 5 group A member 1)
- PCK1 (phosphoenolpyruvate carboxykinase 1)
- PDK4 (pyruvate dehydrogenase kinase 4)
- PPARA (peroxisome proliferator activated receptor alpha)
- RPTOR (regulatory associated protein of MTOR complex 1)
- SIRT4 (sirtuin 4)
- SORBS1 (sorbin and SH3 domain containing 1)
- SYCP2 (synaptonemal complex protein 2)
- THRSP (thyroid hormone responsive)
- ZBTB20 (zinc finger and BTB domain containing 20)

Link: http://amigo.geneontology.org/amigo/term/GO:0046890
